noncanonical
Homo sapiens, Harmonizome dataset GeneRIF Biological Term Annotations

Set type: biological term
Association: gene-biological term associations from literature-supported statements describing functions of genes
Measurement: association by literature curation

Genes (199):
WNT3A APOA2 TLR3 WNT11 DAPK1 RANBP2 HTRA2 PRKACA BRCA1 NEWENTRY GEMIN5 EEF1A2 BBC3 TNF TNFSF13 TRAF6 CDK5R1 IL33R METAP2 TERC BIRC3 JKAMP IL1B TUT1 CPEB1
FLT3 CXCL12 TGM2 BMP2 EGFR F2R WIF1 BCL10 LTA CHUK DBF4 CHMP1B MAPK1 CDC73 MALT1 SMO SDCBP NCK1 PGR PTEN IKBKB MAPK14 AVPR2 SHANK1 CCNB1
USF1 IL23R BAG3 GPC6 CTSS JUN BIRC7 NFKBIA CGAS EIF4G2 MB TNFAIP3 TERT MIR21 MYB CDC5L DPF2 WNT5A MIF MYC MET ABCB1 AR UBE2N LTB
RELA LTBR IL6 EEF1A1 IRF6 SMAD1 MED1 TNFRSF13C TLR9 ZFP91 TAF4B DCN F2RL2 PCNA EPRS1 CTNND1 UBL4A MMP14 ITGA2B FBXO2 KL TAX1BP1 PPP1R13L TPM1 NFIB
TENT2 MGRN1 IKBKG MAP3K7 HLA-B TP53 APEX1 GET4 CALCOCO2 CDK5 PTCH1 LRP6 DKK1 RNF5 TFAM GLIS1 TRAF2 DVL2 SPAST CREBBP MMP1 IFNAR1 CLEC7A GNGT1 STING1
LYN TNK2 SGTA MIR122 BAG6 HCK SMARCA2 GNA15 FZD2 CTCF CXCR2 CCNY GNA13 FASLG ESR2 XDH ITGB3 IL2 BCL2 NFKB1 SMAD2 NEDD4 NR3C1 SUMF2 DTL
RAD18 TRAF3 MAP3K14 RNF169 PPARG TNFRSF8 B2M ATM MAP4K4 NOTCH1 TNFSF14 GNB1 SFRP1 TTK BCL3 STAT3 ADI1 TRAPPC2 NLK TRAF1 FZD7 RGS3 ITCH BECN1 NET1
KLF4 BCAR4 CXCR4 CASP3 CDKN2A PLEC CASP8 ROR2 CDC37 IFNB1 GSK3B CUX1 APOE TGFB1 CTNNB1 NFKB2 RELB CDKN1A FGFR1 WNT7A SARS1 GRB2 TAB1 NLRP12
